Organism: Homo sapiens
Source: Enrichr library Rummagene signatures
Set type: gene sets mined from supplementary tables of open-access papers
Resource: https://rummagene.com/

Labelled down (289):
PDGFRL, DACH1, FAH, ERBB2, FEZ1, ZNF202, PNPLA2, SLC9A9, CACNA1D, TCAP, ITPR2, RBM47, IQANK1, PAQR3, UCHL1, ELOVL4, ECHDC2, GCOM1, NOP53, TUFT1, NOXA1, TARS3, FBXL3, SDR16C5, RRAGD,
IL20RB, ZKSCAN8, CPQ, CTSF, CALCOCO1, ENKD1, ACSF2, KCNMB4, LNX1, ST3GAL6, ADGRL1, CCDC85A, FYCO1, CHRNE, JAG2, ABCC5, ARHGAP32, CPM, ZNF771, RUSC2, ALOXE3, EXPH5, CLIP4, KLHDC3, MORN4,
CLPX, RTN3, MAB21L4, CD52, HAUS5, ZNF32, CFAP69, LTBP4, SERPINB7, TCTN2, THNSL2, ARRDC2, TIMP4, UNC13D, LTC4S, EGLN3, MFAP4, DOP1B, BNIP3L, MAP1LC3A, EPHX1, KANK4, CLYBL, SEMA6A, PALM,
AP1AR, DHRS7B, PEX3, ANO10, SACK1D, CASD1, EFNA3, SETBP1, TCP11L2, PDE4DIP, ISM1, SALL2, ULK1, SPINK6, LONRF3, SYNM, LRP5, MLYCD, GIGYF1, AMN1, CBS, FBXO2, SPINT2, MYZAP, BTBD3,
BAZ2B, EPHX3, TSPYL4, UVRAG, ARHGAP24, STX19, PACSIN1, FAAH, PALD1, FBP2, SMIM19, CRYAB, DKK2, FAABTP, ANXA9, ABAT, ETFRF1, TIMP3, TLCD5, CDH4, MAOB, FAM229B, AKAP13, TMEM205, DMAC2L,
RAB30, OCLN, MIMS2, PCK2, HIVEP1, LRIG3, DNAJA4, RALGPS1, GDPD3, KRT73, CDKL5, ADGB, ELMOD3, TSGA10, TLE2, GPD1, MYOZ1, ABHD12, TMEM117, MINDY1, KRT23, CYP2U1, GRB7, CCDC77, EDN1,
ID2, GAN, THYN1, NTRK2, SARDH, DRC1, SPSB3, RASGEF1B, SLC16A14, MYSM1, ADIPOR2, RFTN2, DIPK2A, TMEM45A, ASH1L, NAB2, ATG13, LYST, UPK3B, PGRMC2, ITGBL1, URGCP, ADAM15, PLEKHA6, FAM222A,
ATOSA, ALDH5A1, ELAC1, RABEP2, SLC6A1, EPS15L1, MKS1, ASB11, LY6E, SLC12A7, TATDN1, STAT5A, DNASE1L2, ZRANB1, PLEKHA7, PIGS, TGM5, PCSK4, ZNF652, TCTA, SLC2A4, N4BP2L1, RETREG2, TMEM164, DLX5,
HDAC10, FBXL20, ELOVL7, SH2D4A, SLC37A2, SORBS1, PHTF1, BSCL2, GPLD1, VPS26C, AQP9, KLHL29, FRMD3, MAPRE3, PDE9A, EPB41L4B, PPT2, MSRA, ADAT2, NUDT6, LGALS3, ENGASE, KIF21A, CKM, SARAF,
NOS1AP, CEP128, IDE, CYP1A1, VAMP2, POLR2M, TTC38, SASH1, PAIP2B, ZNF618, MATN2, SLF1, NOD2, KRT84, CAPN5, DAPP1, IDNK, SUSD2, LAPTM4B, PYGB, PDLIM2, ITIH5, RHBG, FDX1, ANK3,
POF1B, CARD14, NPY1R, CLDN1, ACVR2A, PTDSS1, EVC2, GABBR1, GINM1, UNC5B, HEY1, D2HGDH, KAT8, KCTD4, SLC6A20, TMEM42, DTX2, EEPD1, TMEM229B, FBXO25, PRSS8, TELO2, SRGAP3, BCHE, VPS13D,
OSBPL1A, PPM1K, SERPINA1, TAX1BP1, PIGV, HLF, TCEA2, SPSB2, TMEM102, SPART, ATP6V1C2, EBF2, ITPRID2, CSDC2

Gene set: PMC9388621-41598 2022 17111 MOESM4 ESM.xlsx-DOWN Uniqueforacute M1-symbol
Study: PMC9388621
